# esophageal neoplasms; head and neck neoplasms; laryngeal neoplasm; laryngeal neoplasms; mouth neoplasms; oesophageal neoplasm; pharyngeal neoplasms

Organism: Homo sapiens
Source: Harmonizome dataset GAD Gene-Disease Associations
Set type: disease
Association: gene-disease associations curated from genetic association studies
Measurement: genetic association by data aggregation from genome-wide association and other genetic association studies

disease cluster belonging to disease group cancer (Genetic Association Database)

Genes (20):
- ADH1B (alcohol dehydrogenase 1B (class I), beta polypeptide)
- ADH1C (alcohol dehydrogenase 1C (class I), gamma polypeptide)
- ALDH2 (aldehyde dehydrogenase 2 family member)
- COMT (catechol-O-methyltransferase)
- CYP1A1 (cytochrome P450 family 1 subfamily A member 1)
- CYP1A2 (cytochrome P450 family 1 subfamily A member 2)
- CYP2A6 (cytochrome P450 family 2 subfamily A member 6)
- CYP2C8 (cytochrome P450 family 2 subfamily C member 8)
- CYP2C9 (cytochrome P450 family 2 subfamily C member 9)
- CYP3A4 (cytochrome P450 family 3 subfamily A member 4)
- EPHX1 (epoxide hydrolase 1)
- GSTA2 (glutathione S-transferase alpha 2)
- GSTM3 (glutathione S-transferase mu 3)
- GSTP1 (glutathione S-transferase pi 1)
- GSTT2 (glutathione S-transferase theta 2 (gene/pseudogene))
- MPO (myeloperoxidase)
- NAT2 (N-acetyltransferase 2)
- NQO1 (NAD(P)H quinone dehydrogenase 1)
- SOD2 (superoxide dismutase 2)
- SULT1A1 (sulfotransferase family 1A member 1)
